Organism: Drosophila melanogaster
Source: FlyEnrichr library GO Biological Process 2018
Set type: genes annotated to a Gene Ontology biological process

Genes (36):
cbc, Tet, tst, PCNA, Adar, CG2021, ldbr, RfC4, PolE1, eIF4E1, Ythdc1, DNAlig3, PCNA2, Gld2, Dis3, btz, SNRPG, wisp, Suv3, Tudor-SN, RfC3, PolA1, Dcr-2, Dcr-1, Tcs5,
PNPase, Adat1, LSm7, Dis3l2, drosha, Mtr4, mRpL44, RNaseX25, LSm1, RfC38, Lsm12a

Gene list: RNA metabolic process (GO:0016070)
